SLC10A3 (Homo sapiens): relations recorded in curated interaction databases

SLC10A3 interacts with APEX1 (BioGRID) [PMID 28986522]; ATF2 (BIND) [PMID 15546613]; CTCF (BIND) [PMID 15669143]; DDX39A (BioGRID) [PMID 32393512]; E2F1 (BIND) [PMID 11799066, 11799067]; E2F2 (BIND) [PMID 11799066]; E2F3 (BIND) [PMID 11799066]; E2F4 (BIND) [PMID 11799066, 11799067, 15525513, 15782160]; ELAVL1 (BioGRID) [PMID 19322201]; H3-3A (BIND) [PMID 15669143]; H3-3B (BIND) [PMID 15669143]; JUN (BIND) [PMID 15546613]; POLR2A (BIND) [PMID 15899964]; RBL1 (BIND) [PMID 11799066]; RBL2 (BIND) [PMID 11799066, 15525513]; SORBS1 (IntAct/BioGRID) [PMID 21988832]; TAF1 (BIND) [PMID 15899964]; TOP3B (BioGRID) [PMID 35748872].